Organism: Macaca mulatta
Source: Gene Ontology annotations
Aspect: biological process
Evidence codes: IEA electronic annotation

Genes annotated directly (1):
- MEPCE (methylphosphate capping enzyme): involved in, IEA

Further genes annotated to more specific terms (50):
- USB1
- INTS2 (integrator complex subunit 2)
- ZC3H8 (zinc finger CCCH-type containing 8)
- EXOSC7 (exosome component 7)
- INTS8 (integrator complex subunit 8)
- ELL (elongation factor for RNA polymerase II)
- INTS1 (integrator complex subunit 1)
- INTS11 (integrator complex subunit 11)
- EXOSC3 (exosome component 3)
- TUT1 (terminal uridylyl transferase 1, U6 snRNA-specific)
- SNAPC4 (small nuclear RNA activating complex polypeptide 4)
- DKC1 (dyskerin pseudouridine synthase 1)
- INTS7 (integrator complex subunit 7)
- METTL16 (methyltransferase 16, RNA N6-adenosine)
- INTS3 (integrator complex subunit 3)
- POLR3B (RNA polymerase III subunit B)
- LARP7 (La ribonucleoprotein 7, transcriptional regulator)
- EXOSC2 (exosome component 2)
- ZCCHC7 (zinc finger CCHC-type containing 7)
- SNAPC2 (small nuclear RNA activating complex polypeptide 2)
- ELL2 (elongation factor for RNA polymerase II 2)
- INTS9 (integrator complex subunit 9)
- INTS6L (integrator complex subunit 6 like)
- INTS4 (integrator complex subunit 4)
- ICE2 (interactor of little elongation complex ELL subunit 2)
- F6TR90
- INTS10 (integrator complex subunit 10)
- INTS5 (integrator complex subunit 5)
- INTS13 (integrator complex subunit 13)
- FTO (FTO alpha-ketoglutarate dependent dioxygenase)
- EXOSC8 (exosome component 8)
- SNAPC1 (small nuclear RNA activating complex polypeptide 1)
- TOE1 (target of EGR1, exonuclease)
- EXOSC4 (exosome component 4)
- METTL4 (methyltransferase 4, N6-adenosine)
- USPL1 (ubiquitin specific peptidase like 1)
- EXOSC5 (exosome component 5)
- INTS12 (integrator complex subunit 12)
- EXOSC10 (exosome component 10)
- INTS14 (integrator complex subunit 14)
- RPAP2 (RNA polymerase II associated protein 2)
- NHP2 (NHP2 ribonucleoprotein)
- SNAPC3 (small nuclear RNA activating complex polypeptide 3)
- SAGE1 (sarcoma antigen 1)
- NOP10 (NOP10 ribonucleoprotein)
- SNAPC5 (small nuclear RNA activating complex polypeptide 5)
- ICE1 (interactor of little elongation complex ELL subunit 1)
- ELL3 (elongation factor for RNA polymerase II 3)
- EXOSC9 (exosome component 9)
- INTS6 (integrator complex subunit 6)

GO term: snRNA metabolic process
The chemical reactions and pathways involving snRNA, small nuclear RNA, any of various low-molecular-mass RNA molecules found in the eukaryotic nucleus as components of the small nuclear ribonucleoprotein.
Identifier: GO:0016073
Synonyms: snRNA metabolism
Parent terms: is a RNA metabolic process
Child terms with annotated genes: snRNA transcription (15); snRNA catabolic process (2); snRNA processing (34)
